TG(18:1(11Z)/22:5(7Z,10Z,13Z,16Z,19Z)/22:5(4Z,7Z,10Z,13Z,16Z))
Homo sapiens, Harmonizome dataset HMDB Metabolites of Enzymes

Link: http://www.hmdb.ca/metabolites/HMDB49652
Set type: metabolite
Association: protein-metabolite associations by manual literature curation
Measurement: association by literature curation

Genes (34):
- APOA1 (apolipoprotein A1)
- APOA4 (apolipoprotein A4)
- APOA5 (apolipoprotein A5)
- APOB (apolipoprotein B)
- APOC3 (apolipoprotein C3)
- APOE (apolipoprotein E)
- CD36 (CD36 molecule (CD36 blood group))
- CEL (carboxyl ester lipase)
- CES1 (carboxylesterase 1)
- CETP (cholesteryl ester transfer protein)
- CPT1A (carnitine palmitoyltransferase 1A)
- CPT1B (carnitine palmitoyltransferase 1B)
- CPT2 (carnitine palmitoyltransferase 2)
- DGAT1 (diacylglycerol O-acyltransferase 1)
- DGAT2 (diacylglycerol O-acyltransferase 2)
- LIPA (lipase A, lysosomal acid type)
- LIPC (lipase C, hepatic type)
- LIPE (lipase E, hormone sensitive type)
- LIPF (lipase F, gastric type)
- LIPG (lipase G, endothelial type)
- LPL (lipoprotein lipase)
- MGLL (monoglyceride lipase)
- MOGAT1 (monoacylglycerol O-acyltransferase 1)
- MOGAT2 (monoacylglycerol O-acyltransferase 2)
- MOGAT3 (monoacylglycerol O-acyltransferase 3)
- MTTP (microsomal triglyceride transfer protein)
- P4HB (prolyl 4-hydroxylase subunit beta)
- PLB1 (phospholipase B1)
- PNLIP (pancreatic lipase)
- PNLIPRP1 (pancreatic lipase related protein 1)
- PNLIPRP2 (pancreatic lipase related protein 2 (gene/pseudogene))
- PNPLA3 (patatin like domain 3, 1-acylglycerol-3-phosphate O-acyltransferase)
- PNPLA4 (patatin like domain 4, phospholipase and triacylglycerol lipase)
- SLC27A1 (solute carrier family 27 member 1)
